# tRNA (guanine(37)-N1)-methyltransferase activity

Organism: Xenopus laevis
Source: Gene Ontology annotations
Aspect: molecular function
Evidence codes: IEA electronic annotation

Catalysis of the reaction: S-adenosyl-L-methionine + guanine(37) in tRNA = N(1)-methylguanine(37) in tRNA + S-adenosyl-L-homocysteine.

Genes annotated directly (1):
- trmt5.L (tRNA methyltransferase 5 L homeolog): enables, IEA

Identifier: GO:0052906
Synonyms: tRNA (guanine(37)-N(1))-methyltransferase activity; tRNA (guanosine(37)-N(1))-methyltransferase activity; tRNA (guanosine(37)-N1-)-methyltransferase activity
Parent terms: is a tRNA (guanine) methyltransferase activity
